GO term: maturation of 5.8S rRNA
Species: Canis lupus familiaris
Database: Gene Ontology annotations
Description: Any process involved in the maturation of a precursor 5.8S ribosomal RNA (rRNA) molecule into a mature 5.8S rRNA molecule.
Identifier: GO:0000460
Parent terms: is a rRNA processing
Child terms with annotated genes: maturation of 5.8S rRNA from tricistronic rRNA transcript (SSU-rRNA, 5.8S rRNA, LSU-rRNA) (41)
Aspect: biological process
Evidence codes: IBA biological aspect of ancestor; IEA electronic annotation; ISS sequence or structural similarity

Genes annotated directly (1):
- PRKDC (protein kinase, DNA-activated, catalytic subunit): involved in, ISS

Genes annotated directly: involved in, IEA (10):
A0A8I3MSL0, A0A8I3PA66, BOP1, ERI1, EXOSC10, EXOSC4, MAK16, NOL9, RPF1, RRP15

Genes annotated directly: involved in, IBA; IEA (5):
- C1D (C1D nuclear receptor corepressor)
- MTREX (Mtr4 exosome RNA helicase)
- LAS1L (LAS1 like ribosome biogenesis factor)
- A0A8I3PA60
- MPHOSPH6 (M-phase phosphoprotein 6)

Further genes annotated to more specific terms (35):
- A0A8I3N7K4
- WDR12 (WD repeat domain 12)
- A0A8I3NR01
- EXOSC8 (exosome component 8)
- RCL1 (RNA terminal phosphate cyclase like 1)
- LOC119876347 (60S ribosomal protein L37)
- URB1 (URB1 ribosome biogenesis homolog)
- A0A8I3P6U7
- A0A8I3Q8V1
- RPP40 (ribonuclease P/MRP subunit p40)
- EXOSC1 (exosome component 1)
- LOC102151399 (ribosome biogenesis protein NSA2 homolog)
- NOP9 (NOP9 nucleolar protein)
- A0A8I3MS79
- FTSJ3 (FtsJ RNA 2'-O-methyltransferase 3)
- LOC119867648 (rRNA-processing protein FCF1 homolog)
- RPS21 (ribosomal protein S21)
- RRP9 (ribosomal RNA processing 9, U3 small nucleolar RNA binding protein)
- ERI2 (ERI1 exoribonuclease family member 2)
- ABT1 (activator of basal transcription 1)
- KRI1 (KRI1 homolog)
- FCF1 (FCF1 rRNA-processing protein)
- A0A8I3S3E7
- EXOSC7 (exosome component 7)
- LOC119866623 (40S ribosomal protein S21-like)
- A0A8I3Q8U4
- EXOSC9 (exosome component 9)
- POP1 (POP1 homolog, ribonuclease P/MRP subunit)
- PES1 (pescadillo ribosomal biogenesis factor 1)
- A0A8I3S4W9
- EXOSC2 (exosome component 2)
- RRS1 (ribosome biogenesis regulator 1 homolog)
- EXOSC3 (exosome component 3)
- A0A8I3NSI9
- LOC100856611 (40S ribosomal protein S21-like)
